Organism: Rattus norvegicus
Source: Rat Genome Database disease ontology annotations
Evidence codes: ISO sequence orthology

Genes annotated directly (2):
- Catsper2 (cation channel, sperm associated 2): ISO from CTD; ISO from ClinVar PMID:19344877
- Strc (stereocilin): ISO from CTD; ISO from ClinVar PMID:21078986

Disease: Deafness-Infertility Syndrome
Identifier: DOID:9002477
Synonyms: Chromosome 15q15.3 Deletion Syndrome; DIS; Sensorineural Deafness and Male Infertility
Parent terms: is a chromosomal deletion syndrome; is a sensorineural hearing loss; is a male infertility
